Transcription factor: FOXO6 (forkhead box O6)
Species: Homo sapiens
Database: ChEA3 tissue library, endocrine glands
Content: genes co-expressed with the factor in samples of this tissue

Co-expressed genes (300):
RP11-58K22.2, GPX1P2, MEAF6, RNF208, BRMS1, TRIM31, PSKH1, RBMXP2, USP29, CH17-8C20.4, RP11-87C12.2, OR1N2, SUMO2P3, RP11-428O23.1, SPAG11B, GLYAT, RPS11P1, NCOA5, RP11-718B12.1, HNRNPUP1, RP11-542C16.2, RP11-104C4.6, RP11-378G13.2, CHRDL2, SPATA2P1,
RP11-157L3.11, AC092610.12, LGALS9C, AC011380.8, IFI27, AC011530.4, PTPN5, C11orf24, TIMD4, CDC42P6, TMEM256-PLSCR3, DTNBP1, ESS2, RNFT1, TMEM35A, CHCHD2P9, CTRL, LIMD2, CTD-2290C23.1, RP11-669B18.1, CDNF, CSTL1, RPL5P8, PTPN6, MED15,
TAF10, TBCB, NPDC1, PITPNB, SEM1, LGALS9, AC009299.4, RNF222, DNAJC17, RP1-217P22.2, SFR1, CCDC74BP1, CCDC137, CTD-2568A17.1, MAN2B2, CTD-2331H12.8, PLAAT4, SCTR, CPLX4, PRF1, SETD6, LGMNP1, PNLIPP1, CHIAP2, FXR2,
RPL37P2, NPM1P27, RP11-815N9.2, TCF21, ACTR3B, FABP3, NAP1L6P, NRDC, SETD1A, HEPHL1, GRAMD1A, NGDN, RPL15P2, RPSAP36, UBAP1L, PRMT7, RP11-613M10.9, DCDC1, C8orf82, NDP, NOS2, NIPAL2, GSDMC, RP11-216N14.7, MATK,
SPAG16, TMEM150B, ATP5F1AP2, AMER3, CLEC3A, TUFM, BMS1P17, KCNC4, GIPR, RPL29P12, GLUD2, WDR81, CRNKL1, MYBBP1A, KDM4D, BRF2, ZFYVE19, GGNBP2, LIPT1, SFXN3, NYAP2, PSME2P2, SPAG8, COA6, BGLAP,
AC004158.1, GHITM, BRDT, RP11-75L1.2, RTL6, RP11-763B22.3, RP11-15J10.8, FBXO24, PLSCR1, CRTAM, NOS3, MANBAL, FAM86B3P, RP11-531F16.3, OARD1, PSME2, EDF1, SLC7A13, FUT2, MASP2, GPR141, NAP1L3, UBE2D2, IFI30, PRKD2,
FAM221B, FBXO16, SGK3, NIM1K, VHL, TZMP1, GPX1P1, C1orf56, RP1-296G17.3, RP11-190G13.4, NDUFV2P1, RP11-490G8.1, KMT5B, APOBEC3F, ADCY2, EGFL7, NLRP12, RAPSN, DUSP23, NDUFS2, MDP1, GLB1L2, SPATA31A7, PACRG, IGDCC3,
OGDH, TPTE2P6, AC006335.11, MALSU1, EXOSC7, OR51E2, LRRC7, ANKRD16, CHCHD10, MRPS35, SNRPB2, RP11-288G3.3, SEC14L5, PARVB, PAIP1, EXD1, RP11-216M21.1, RP11-597D13.7, AC068522.4, NDUFB3, LOXL1, ALOX12P2, RP11-108M9.5, ACP7, FAM110D,
RP11-343B5.1, CHEK1, RPL5P22, TEDDM1, ZBTB46, SNX6, NLRP3, DHRS4, CD6, RP11-208P4.1, POTEF, AIF1, OLA1, MAGEB10, FBXW9, ARHGEF15, ZSCAN2, DMWD, NDUFB2, TRAF7, SPRED3, AP000662.9, GP6, DACH2, CATSPERG,
SH2D1B, ZNF574, ADARB1, GSDMA, GBP6, IGFL4, NPM1P34, MBD4, CLEC7A, HYAL1, FAM110C, CYP4F8, FAM153CP, FDXACB1, ACTR6, WNT10A, ZBTB24, DOT1L, PSMB3, PDCD5, PCDH11Y, ZNF790, ABRACL, NSMCE3, EPAS1,
MAMSTR, MISO1, NDUFB7, FRA10AC1, LRRC74BNL, ACOT2, RXFP1, CD33, EVI5L, EPCAM, SIN3B, LCTL, TEDC1, CGAS, COX5A, NBPF11, DBR1, PSMD9, HPD, RBM10, IGSF9, MIER2, DHTKD1, UGT8, GATM,
RBFA, DPF1, TMEM145, SLC25A13, CH507-9B2.9, ZBTB7A, TMEM52, HGS, NICOL1, FFAR4, TIPIN, FOXL2NB, CDK11B, SFT2D3, RP11-58E21.1, UBE2L5, PABPC3, CYB5D2, CHLSN, PADI4, ADH7, FANCF, SCOC, UQCRC2, TESPA1
